AMPA glutamate receptor complex (GO:0032281)
Mus musculus, miEAA, GO Annotations indirect mature

microRNAs (53):
mmu-let-7b-5p, mmu-miR-1187, mmu-miR-1193-5p, mmu-miR-1198-5p, mmu-miR-124-3p, mmu-miR-136-5p, mmu-miR-141-3p, mmu-miR-149-5p, mmu-miR-15a-5p, mmu-miR-181a-5p, mmu-miR-190a-5p, mmu-miR-200a-3p, mmu-miR-223-3p, mmu-miR-24-3p, mmu-miR-26a-5p, mmu-miR-297a-5p, mmu-miR-297b-5p, mmu-miR-297c-5p, mmu-miR-301b-3p, mmu-miR-3065-5p, mmu-miR-3071-5p, mmu-miR-30e-5p, mmu-miR-324-3p, mmu-miR-340-5p, mmu-miR-343,
mmu-miR-34a-5p, mmu-miR-34b-5p, mmu-miR-34c-5p, mmu-miR-379-5p, mmu-miR-3961, mmu-miR-425-5p, mmu-miR-449a-5p, mmu-miR-449b, mmu-miR-449c-5p, mmu-miR-466a-5p, mmu-miR-466d-5p, mmu-miR-466e-5p, mmu-miR-466i-5p, mmu-miR-466k, mmu-miR-466l-5p, mmu-miR-466n-5p, mmu-miR-466p-5p, mmu-miR-511-3p, mmu-miR-543-3p, mmu-miR-574-5p, mmu-miR-592-5p, mmu-miR-669b-5p, mmu-miR-669n, mmu-miR-709, mmu-miR-758-3p,
mmu-miR-760-5p, mmu-miR-7b-5p, mmu-miR-9-5p
